GO term: cell development
Species: Caenorhabditis elegans
Database: Gene Ontology annotations
Description: The cellular developmental process in which a specific cell progresses from an immature to a mature state. Cell development start once cell commitment has taken place.
Identifier: GO:0048468
Parent terms: is a anatomical structure development; is a cellular developmental process; part of cell differentiation
Child terms with annotated genes: epithelial cell development (10); pole cell development (1); germ cell development (188); programmed cell death involved in cell development (15); neuroblast development (2); glial cell development (1); cell maturation (77); developmental cell growth (35); neuron development (209); muscle cell development (53)
Aspect: biological process
Further genes annotated only to more specific terms: 464
Evidence codes: IBA biological aspect of ancestor; IEA electronic annotation; IMP mutant phenotype

Genes annotated directly (4):
- axl-1 (Axin-like protein 1): involved in, IMP PMID:17601533
- irx-1 (Putative iroquois-class homeodomain protein irx-1): involved in, IBA
- pry-1 (Axin-like protein pry-1): involved in, IBA
- ztf-17 (Zinc finger transcription factor family protein 17): involved in, IBA

Genes annotated directly: involved in, IEA (8):
- dsh-1 (DiSHevelled related)
- dsh-2 (DiSHevelled related)
- hmr-1 (Cadherin-related hmr-1)
- let-4 (Leucine-rich repeat-containing protein let-4)
- mig-5 (Segment polarity protein dishevelled homolog mig-5)
- pros-1 (Homeobox protein prospero homolog 1)
- sym-1 (Leucine-rich repeat-containing protein let-4)
- Y46G5A.29 (uncharacterized protein)
